Megacolon
Homo sapiens, Enrichr library DisGeNET

Set type: genes associated with a disease
Resource: https://www.disgenet.org

Genes (32):
ASCL1, BCOR, BDNF, CREBBP, DHCR7, ECE1, EDN3, EDNRB, EP300, GATA1, GDNF, KIFBP, KIT, KRAS, L1CAM, MBTPS2, MKKS, NAA10, NRTN, PAX3, PHOX2B, RET, RMRP, SALL4, SEMA3C,
SEMA3D, SF3B4, SH2B1, SLC6A8, SLC8A1, SNAI2, SOX10
